Organism: Saccharomyces cerevisiae S288C
Source: Alliance of Genome Resources disease annotations
Evidence codes: IEA electronic annotation

Associated genes (1):
- CAT5 (putative monooxygenase CAT5): implicated via orthology, IEA based on COQ7 (Hsa)

Disease: autosomal recessive distal hereditary motor neuronopathy 9
An autosomal recessive distal hereditary motor neuronopathy characterized by juvenile onset of distal muscle weakness and atrophy, resulting in gait difficulties and that has material basis in homozygous or compound heterozygous mutation in the COQ7 gene on chromosome 16p12.
Identifier: DOID:0081428
Synonyms: distal hereditary motor neuropathy, autosomal recessive 9; HMNR9
Parent terms: is a autosomal recessive distal hereditary motor neuronopathy
